Organism: Homo sapiens
Source: ENCODE eCLIP, as collected in the RBP Gene Set Collection v1.0
Content: genes whose RNA carries reproducible eCLIP peaks of the protein in the named cell line

Bound RNAs (53):
- ADAM23 (ADAM metallopeptidase domain 23)
- ADGRA3 (adhesion G protein-coupled receptor A3)
- AHNAK (AHNAK nucleoprotein)
- AKAP6 (A-kinase anchoring protein 6)
- AKT1 (AKT serine/threonine kinase 1)
- ARHGEF4 (Rho guanine nucleotide exchange factor 4)
- ARID1B (AT-rich interaction domain 1B)
- CAMK2N1 (calcium/calmodulin dependent protein kinase II inhibitor 1)
- CD151 (CD151 molecule (Raph blood group))
- CDK2AP1 (cyclin dependent kinase 2 associated protein 1)
- CLUH (CLUH binding protein of NUMT mRNA)
- CRIM1 (cysteine rich transmembrane BMP regulator 1)
- CTNNA2 (catenin alpha 2)
- DGKI (diacylglycerol kinase iota)
- DHFR (dihydrofolate reductase)
- DNAJC5 (DnaJ heat shock protein family (Hsp40) member C5)
- EFNA2 (ephrin A2)
- ERCC1 (ERCC excision repair 1, endonuclease non-catalytic subunit)
- FAM110A (family with sequence similarity 110 member A)
- FBXO16 (F-box protein 16)
- GREM2 (gremlin 2, DAN family BMP antagonist)
- HYCC1 (hyccin PI4KA lipid kinase complex subunit 1)
- IGF2 (insulin like growth factor 2)
- KIAA0825 (KIAA0825)
- LINC00115 (long independently transcribed non-coding RNA 115)
- MAPK10-AS1 (MAPK10 antisense RNA 1)
- MIR4485 (microRNA 4485)
- MTCO1P12 (MT-CO1 pseudogene 12)
- MTCO1P2 (MT-CO1 pseudogene 2)
- MTCYBP22 (MT-CYB pseudogene 22)
- MTND2P28 (MT-ND2 pseudogene 28)
- MTND6P3 (MT-ND6 pseudogene 3)
- OPA1 (OPA1 mitochondrial dynamin like GTPase)
- PCBD2 (pterin-4 alpha-carbinolamine dehydratase 2)
- PDXP (pyridoxal phosphatase)
- PEF1-AS1 (PEF1 and COL16A1 antisense RNA 1)
- PPP1R14B (protein phosphatase 1 regulatory inhibitor subunit 14B)
- RNF26 (ring finger protein 26)
- RNU6-9 (RNA, U6 small nuclear 9)
- RPS6KA3 (ribosomal protein S6 kinase A3)
- SAMD14 (sterile alpha motif domain containing 14)
- SLC19A1 (solute carrier family 19 member 1)
- ST6GALNAC5 (ST6 N-acetylgalactosaminide alpha-2,6-sialyltransferase 5)
- SULT1C3 (sulfotransferase family 1C member 3)
- SUPT4H1 (SPT4 homolog, DSIF elongation factor subunit)
- TLE5 (TLE family member 5, transcriptional modulator)
- TMEM121 (transmembrane protein 121)
- TMEM259 (transmembrane protein 259)
- TOP6BL (TOP6B like initiator of meiotic double strand breaks)
- TTC28 (tetratricopeptide repeat domain 28)
- VWA1 (von Willebrand factor A domain containing 1)
- ZFHX4-AS1 (ZFHX4 antisense RNA 1)
- ZNRF3 (zinc and ring finger 3)

RNA-binding protein and cell line: DHX30 HepG2
